# TG(22:1(13Z)/18:3(6Z,9Z,12Z)/18:4(6Z,9Z,12Z,15Z))

Organism: Homo sapiens
Source: Harmonizome dataset HMDB Metabolites of Enzymes
Set type: metabolite
Association: protein-metabolite associations by manual literature curation
Measurement: association by literature curation

Genes (34):
- CES1 (carboxylesterase 1)
- APOE (apolipoprotein E)
- PNLIPRP2 (pancreatic lipase related protein 2 (gene/pseudogene))
- MOGAT3 (monoacylglycerol O-acyltransferase 3)
- APOA4 (apolipoprotein A4)
- DGAT2 (diacylglycerol O-acyltransferase 2)
- APOB (apolipoprotein B)
- SLC27A1 (solute carrier family 27 member 1)
- PNPLA3 (patatin like domain 3, 1-acylglycerol-3-phosphate O-acyltransferase)
- MOGAT1 (monoacylglycerol O-acyltransferase 1)
- MTTP (microsomal triglyceride transfer protein)
- APOA1 (apolipoprotein A1)
- CEL (carboxyl ester lipase)
- LIPE (lipase E, hormone sensitive type)
- CPT2 (carnitine palmitoyltransferase 2)
- CPT1A (carnitine palmitoyltransferase 1A)
- DGAT1 (diacylglycerol O-acyltransferase 1)
- LIPF (lipase F, gastric type)
- CD36 (CD36 molecule (CD36 blood group))
- MGLL (monoglyceride lipase)
- PNPLA4 (patatin like domain 4, phospholipase and triacylglycerol lipase)
- MOGAT2 (monoacylglycerol O-acyltransferase 2)
- LIPC (lipase C, hepatic type)
- PNLIPRP1 (pancreatic lipase related protein 1)
- CPT1B (carnitine palmitoyltransferase 1B)
- LIPG (lipase G, endothelial type)
- PNLIP (pancreatic lipase)
- LPL (lipoprotein lipase)
- APOC3 (apolipoprotein C3)
- LIPA (lipase A, lysosomal acid type)
- PLB1 (phospholipase B1)
- CETP (cholesteryl ester transfer protein)
- APOA5 (apolipoprotein A5)
- P4HB (prolyl 4-hydroxylase subunit beta)

Link: http://www.hmdb.ca/metabolites/HMDB51691
